Disease: mitochondrial myopathy and ataxia
Species: Drosophila melanogaster
Database: Alliance of Genome Resources disease annotations
Description: A mitochondrial DNA depletion syndrome characterized by cerebellar ataxia, congenital muscle involvement with histologic findings ranging from myopathic to dystrophic, and pigmentary retinopathy that has material basis in homozygous or compound heterozygous mutation in the MSTO1 gene on chromosome 1q22.
Identifier: DOID:0070750
Synonyms: mitochondrial myopathy-cerebellar ataxia-pigmentary retinopathy syndrome; MMYAT; MSTO1-related condition; MSTO1-related disorder
Parent terms: is a autosomal recessive disease; is a cerebellar ataxia; is a mitochondrial DNA depletion syndrome; is a mitochondrial myopathy
Evidence codes: IEA electronic annotation

Associated genes (1):
- mst (misato): implicated via orthology, IEA based on MSTO1 (Hsa)
